GO term: quercetin 2,3-dioxygenase activity
Species: Escherichia coli K-12
Database: Gene Ontology annotations
Description: Catalysis of the reaction: H+ + O2 + quercetin = 2-(3,4-dihydroxybenzoyloxy)-4,6-dihydroxybenzoate + CO.
Identifier: GO:0008127
Parent terms: is a oxidoreductase activity, acting on single donors with incorporation of molecular oxygen, incorporation of two atoms of oxygen
Aspect: molecular function
Evidence codes: IBA biological aspect of ancestor; IDA direct assay; IEA electronic annotation

Genes annotated directly (1):
- yhhW (quercetin 2,3-dioxygenase): enables, IDA PMID:15951572; IEA; IBA
